Gene set: Retinaldehyde
Species: Homo sapiens
Database: Harmonizome dataset CTD Gene-Chemical Interactions
Link: http://ctdbase.org/detail.go?type=chem&acc=D012172
Set type: chemical
Association: gene-chemical associations by manual literature curation
Measurement: association by literature curation

Genes (22):
ABCA4, ADH1B, ADH4, AKR1B1, AKR1B10, AKR1C3, ALB, ALDH1A1, ALDH1A2, ALDH1A3, ALDH2, ALDH3A1, CASP3, DHRS4, HSPA5, PARP1, RBP1, RDH10, RDH12, RDH5, RPE65, SDR16C5
